Organism: Homo sapiens
Source: ChEA3 tissue library, skin
Content: genes co-expressed with the factor in samples of this tissue

Co-expressed genes (300):
SLC25A48, GPR35, CELF5, ZNF66, CDKL1, RPS3AP46, DPP6, ADRB1, CD3G, LRRC37A, AC008686.1, GBP1P1, PPIL6, SIAE, ZNF688, MYO3B, AC091493.1, HMGN1P14, SULT1A1, RP4-569D19.5, SCUBE1, FAM110D, HES7, HTATSF1P1, EMX2,
LRRC4C, NIFKP4, SYT12, CELF4, TRIM72, USF1, ZNF414, CTC1, PCNX2, TMC5, SUZ12P1, LMO3, RPS2P45, RP11-451G4.2, MIR9-1HG, TBR1, DAW1, EFR3B, RP5-928E24.4, MMACHC, LLNLF-187D8.1, GDPGP1, PCDHB1, ARHGAP44, CFAP157,
CSF2RA, ABC7-42418200C9.1, FOXB1, C16orf54, SYCP3, RHD, KLLN, SERAC1, AFMID, MTHFD2P1, LYPD4, CRB1, ZNF333, PPM1N, CTD-2062F14.2, SHOX, ALG14, CNKSR2, PCSK6, HINT3, IL1RAPL1, PGBD4, CACNA1A, ANKS4B, OPRK1,
RP11-628J14.1, GRIA4, RP11-93O17.2, SFI1, SLC26A4, PIGX, RPGRIP1, GPLD1, TRIM41, BCDIN3D, DOK2, AMER3, SIX3, RP5-994D16.11, AC004386.4, BTBD7P1, HNF1B, GPR85, PTGIR, MIA2, RP11-350G24.2, RSRC1, ELAVL3, ZNF578, CNR2,
UBTFL11, SLC60A2P1, PDE11A, MS4A10, ZSWIM1, DLX6, PPIAL4G, PCDH17, RP11-820K3.2, RAB12, CACNA1E, PDGFA, RP11-354K4.1, RNASEH2B, PCDHGB6, GNPTAB, MON1B, C9orf78, UBTFL9, STK31, CAMK2B, KCNJ3, FGF8, ATP8A2, RP11-113I24.1,
FBXL17, U2AF1L4, ZNF268, MS4A2, RHOXF2B, ANKRD13D, RP11-154D6.2, SPATA4, H2BC26, ZNF320, MYOG, RP11-43P5.1, MDGA2, HIF3A, CACNA1D, RP11-598G2.1, IGLV3-31, WI2-2221J1.1, IGHVIII-67-3, RP11-726G23.8, UBDP1, RP11-5K16.3, RP11-475F14.1, LL22NC03-102D1.16, RAB9AP5,
RP11-413N13.1, RP4-655C5.7, IGHVIII-25-1, IGLVVII-41-1, ELOCP12, ELOCP6, IGHVIII-26-1, NUP210P2, ELOCP10, ELOCP34, CTD-3216D2.4, GU182338.2, RP11-27G13.5, GNG5P1, RP1-81D8.6, TSPY23P, USP9YP16, USP9YP33, REXO1L9P, RP11-529J17.5, RP11-586K12.5, RP11-468N14.8, AC137675.1, SLC25A1P2, IGHD3OR15-3A,
IGHD3OR15-3B, CTD-2057D4.2, IGHVII-67-1, TRIM60P10Y, RP11-76H14.5, DNAJC19P2, AC010518.3, RP11-1437A8.2, NMTRS-TGA3-1, RP11-395E19.5, RP11-373F14.1, AC005042.1, AC006499.9, AC008622.1, AC009121.1, AC011380.1, AC012363.1, AC016734.1, AC018902.1, AC022210.1, AC026449.1, AC055866.1, AC063956.1, AC063956.2, AC069499.1,
AC073130.2, AC104581.1, AC105009.1, AL138751.1, AL158839.1, AL162426.1, AL356135.1, AP001888.1, CH17-184J24.2, CH17-184J24.3, CH17-184J24.4, CH17-220P3.1, CH17-220P3.2, CH17-220P3.3, CR759815.1, CR847794.1, CT476828.15, CT476828.7, CT476828.8, GU182339.6, GU182343.5, GU182351.11, GU182354.3, GU182354.5, GU182358.3,
IGHD1-1, IGHD1-14, IGHD1-20, IGHD1-26, IGHD1-7, IGHD1OR15-1A, IGHD1OR15-1B, IGHD2-21, IGHD4-11, IGHD4-17, IGHD4-23, IGHD4-4, IGHD4OR15-4A, IGHD4OR15-4B, IGHD5-12, IGHD5-18, IGHD5-24, IGHD5-5, IGHD5OR15-5A, IGHD5OR15-5B, IGHD6-13, IGHD6-19, IGHD6-25, IGHD6-6, IGHD7-27,
IGHV1OR16-2, IGHVIII-22-2, REXO1L10P, RP1-66C13.2, RP11-145M9.2, RP11-147B8.3, RP11-157B13.10, RP11-23E10.5, RP11-324E6.8, RP11-32B5.4, RP11-483E23.12, RP11-536P16.11, RP6-166C19.17, RP6-166C19.18, RP6-166C19.20, RP6-166C19.23, SPDYE13, TRBD1, TRDD1, TRDD2, TRDD3, USP9YP24, VN1R105P, WI2-1043J20.1, XXBAC-BCX105G6.11,
AL049872.1, AC008641.1, AC010518.2, GU182352.6, CH17-223I5.10, IGHVIII-5-1, IGLVI-42, AC006445.1, IGHVIII-67-2, RP11-373F14.2, AC007967.2, RP11-5C23.4, TSPY16P, USP9YP35, RP11-317O24.3, AC017019.1, AC137527.2, GU182353.5, KRT18P53, RP11-536C10.22, AC009892.2, XXBAC-B33L19.10, AL133475.1, RP11-147B8.2, GU182343.7

Transcription factor: GCM1 (GCM transcription factor 1)
